transferase activity, transferring one-carbon groups
Macaca mulatta, Gene Ontology annotations

Catalysis of the transfer of a one-carbon group from one compound (donor) to another (acceptor).

Identifier: GO:0016741
Parent terms: is a transferase activity
Child terms with annotated genes: methyltransferase activity (190); amidinotransferase activity (1); hydroxymethyl-, formyl- and related transferase activity (7); carboxyl- or carbamoyltransferase activity (3)
Aspect: molecular function
Evidence codes: IEA electronic annotation

Genes annotated directly (1):
- TYMS (thymidylate synthetase): enables, IEA

Further genes annotated to more specific terms (200):
A0A1D5RB22 A0A5F8AD37 ALG9 ALKBH8 AMT ANTKMT AS3MT ASH1L ASMT ASMTL ATIC ATPSCKMT BCDIN3D BHMT2 BUD23 CAD CAMKMT CARM1 CARNMT1 CMTR1 CMTR2 COMT COMTD1 COQ3 COQ5
CSKMT DCPH1 DIMT1 DNMT1 DNMT3A DNMT3B DOT1L DPH5 EEF1AKMT1 EEF1AKMT2 EEF1AKMT3 EEF2KMT EHMT1 EHMT2 EMG1 ETFBKMT EZH1 EZH2 F7BNB2 FAIM2 FBL FBLL1 FBXO11 FDXACB1 FTCD
FTSJ1 FTSJ3 GAMT GART GATM GNMT HEMK1 HEMK2 HENMT1 HNMT HPD ICMT INMT JARID2 KDM6B KMT2A KMT2B KMT2C KMT2D KMT5A KMT5B KMT5C LCMT1 LCMT2 LOC106995141
LOC114669849 LOC698302 LOC703857 LRTOMT MEPCE METTL1 METTL13 METTL14 METTL15 METTL16 METTL17 METTL18 METTL21A METTL21C METTL22 METTL23 METTL25B METTL2A METTL3 METTL4 METTL5 METTL6 METTL8 METTL9 MGMT
MRM1 MRM2 MRM3 MTFMT MTR NDUFAF5 NDUFAF7 NNMT NOP2 NSD1 NSD2 NSD3 NSUN2 NSUN3 NSUN4 NSUN5 NSUN6 NSUN7 NTMT1 NTMT2 OTC PCIF1 PCMT1 PCMTD1 PCMTD2
PEMT PNMT PRDM16 PRDM2 PRDM6 PRDM8 PRDM9 PRMT1 PRMT2 PRMT3 PRMT5 PRMT6 PRMT7 PRMT8 PRMT9 RNMT RRP8 SAMTOR SETBP1 SETD1A SETD1B SETD2 SETD3 SETD4 SETD5
SETD6 SETD7 SETDB1 SETDB2 SETMAR SHMT1 SHMT2 SIRT7 SMYD1 SMYD2 SMYD3 SMYD4 SMYD5 SPOUT1 SUV39H1 SUV39H2 TARBP1 TFB1M TFB2M TGS1 THUMPD2 THUMPD3 TLK2 TMT1A TMT1B
TP53BP1 TPMT TRDMT1 TRMO TRMT1 TRMT10A TRMT10B TRMT10C TRMT11 TRMT112 TRMT13 TRMT1L TRMT2A TRMT2B TRMT44 TRMT5 TRMT61A TRMT61B TRMT9B TSLIG3B TYW2 TYW3 UQCRH VCPKMT ZCCHC4
